Transcription factor: ZMYND8 (zinc finger MYND-type containing 8)
Organism: Homo sapiens
Source: TFLink, small- and large-scale evidence

Targets (1666):
AADAT AAR2 AARS2 AASDHPPT ABCA10 ABCA4 ABCB9 ABCC12 ABCC3 ABCD4 ABCG2 ABHD12 ABHD16A ABHD2 ABHD5 ABL1 ABL2 ACAA2 ACADSB ACBD4 ACOT7 ACSF3 ACTB ACTN1 ACTN4
ACTR3 ACYP2 ADAM15 ADAMTS1 ADAMTS12 ADAMTS15 ADAP1 ADAP2 ADCY9 ADD3 ADGRG1 ADGRV1 ADIPOR2 ADM ADNP ADRA1B ADRM1 ADTRP AFAP1 AGFG1 AGGF1 AGO2 AGPAT5 AHNAK AHNAK2
AHSA2P AIFM2 AIG1 AIM2 AJUBA AK5 AKAP1 AKIP1 AKR1B1 AKT3 ALDH1A2 ALDH3A2 ALDOA ALG5 ALG8 ALKBH2 AMBRA1 AMDHD2 AMN1 AMPD3 ANAPC15 ANAPC16 ANAPC2 ANAPC7 ANGPTL6
ANKRD1 ANKRD10 ANKRD11 ANKRD28 ANKRD37 ANKRD40 ANKRD50 ANO10 ANO8 ANP32E ANTXR1 ANXA11 ANXA2 ANXA2R AOPEP AOX1 AP2A2 AP2B1 AP3B1 AP3M2 AP3S1 AP3S2 APBB2 APLF APOL3
APOLD1 APP AQR ARF4 ARF6 ARFGEF2 ARFRP1 ARHGAP23 ARHGAP26 ARHGEF1 ARHGEF10 ARHGEF2 ARHGEF28 ARHGEF37 ARID5B ARL8B ARPP19 ARRDC2 ASAH1 ASB1 ASB7 ASCC1 ASH2L ATF3 ATF5
ATF6 ATF7 ATF7-NPFF ATG12 ATG16L1 ATG16L2 ATL3 ATP13A4 ATP2B4 ATP5F1A ATP5F1E ATP5MC1 ATP5MC2 ATP5MK ATP6V0A1 ATP6V1E2 ATP6V1G2 ATP6V1G2-DDX39B ATPSCKMT ATXN2L AURKAIP1 AXL BACH1 BAG3 BAX
BBIP1 BCAR1 BCAR3 BCL10 BCL2L1 BCL3 BDH1 BDNF BFSP1 BICRAL BLOC1S5 BLOC1S5-TXNDC5 BLOC1S6 BMI1 BMP4 BMS1 BNIP1 BRD2 BRIX1 BRK1 BTBD19 BTF3 BZW1 C12orf76 C14orf93
C16orf46 C17orf100 C17orf75 C18orf32 C19orf33 C19orf38 C19orf53 C1QBP C1RL C2CD2L C3orf80 C5orf46 C6orf62 C8orf58 CA12 CACYBP CALM1 CALM2 CALM3 CAMK2B CAMK2D CANX CAPG CAPN2 CAPN8
CARD10 CASP9 CATSPER1 CAV1 CBX5 CCAR2 CCBE1 CCDC107 CCDC117 CCDC127 CCDC149 CCDC159 CCDC169 CCDC18 CCDC190 CCDC57 CCDC59 CCDC6 CCDC7 CCDC85C CCDC88A CCDC88C CCDC97 CCDC9B CCN1
CCN5 CCND3 CCNJ CCNJL CCNL1 CCRL2 CCT4 CCT5 CCZ1B CD151 CD164 CD22 CD2AP CD320 CD46 CD55 CD59 CD70 CD83 CDC123 CDC37 CDC42EP1 CDC42EP2 CDC42SE1 CDC73
CDIP1 CDK11A CDK12 CDK13 CDK5 CDK5RAP2 CDKAL1 CDKL3 CDNF CELF1 CENPM CEP112 CEP192 CEP83 CEP95 CFAP36 CFDP1 CFL1 CHD2 CHD8 CHD9 CHERP CHST11 CIMIP6 CIPC
CKS1B CLDN2 CLDN6 CLIP4 CLN8 CLPX CLTC CLUH CMBL CMSS1 CNIH3 CNOT8 COA7 COCH COIL COL12A1 COL7A1 COMMD1 COMMD10 COMMD2 COMMD5 COMMD6 COMMD9 COMT COPB1
COPS4 COQ8A COTL1 COX16 COX17 COX20 COX6A1 COX7C CP CPA4 CPOX CPSF3 CRADD CREB5 CREBRF CSF2 CSNK1A1 CSNK1D CSNK1E CSNK2A1 CSNK2B CSRP1 CSTF2T CTDSP1 CTNNB1
CTNNBIP1 CTNNBL1 CTR9 CTSB CTSC CTSD CUEDC1 CUL3 CUL4A CUL7 CUL9 CWC25 CWF19L1 CXCL12 CXCL8 CYBA CYP2U1 CYTH4 DAGLB DALRD3 DAP3 DAW1 DBP DCAF11 DCAF13
DCP1A DCPS DCTPP1 DDA1 DDAH1 DDAH2 DDI2 DDX10 DDX19A DDX31 DDX39B DDX46 DDX47 DDX5 DDX50 DDX52 DDX55 DEAF1 DENND2B DENND3 DENND6A DEPP1 DGAT1 DGKD DGKE
DGUOK DHPS DHRS13 DHRS3 DHRSX DHX30 DHX40 DHX8 DIAPH1 DIP2C DKK1 DLG5 DMC1 DNAH11 DNAI4 DNAJA2 DNAJB12 DNAJB9 DNAJC11 DNM2 DNTTIP1 DOCK6 DOCK9 DPH5 DPYSL3
DR1 DRAM1 DRC8 DRG2 DSTYK DTD2 DTL DTWD2 DTX3L DUS3L DUSP23 DUSP6 DYNLRB2 DYNLT2 DYNLT4 DYRK1A E2F3 E2F7 ECSIT ECT2 EDEM1 EDRF1 EEF1A1 EEFSEC EFHB
EFNA5 EGR3 EHD1 EHD2 EIF2A EIF2AK1 EIF2D EIF3D EIF3F EIF3G EIF3H EIF3J EIF4A1 EIF4E EIF4G3 EIF4H EIF5A2 EIF5B EMP1 ENC1 ENO1 ENO3 ENSA ENTPD6 EOGT
EP400 EPB41L4A EPHA4 EPHX2 EPN2 EPSTI1 ERBB4 ERBIN ERCC1 ERCC5 ERH ERMARD ERP44 ESF1 ETS1 ETV6 EVI2B EVI5 EXOC2 EXOSC4 EXOSC8 EXTL3 EYS F13A1 F2
FAAP20 FADS1 FADS2 FAM107B FAM120A FAM120AOS FAM13A FAM174A FAM174B FAM186A FAM221A FANCC FASTK FBLN1 FBXL12 FBXL13 FBXL2 FBXL3 FBXL9P FBXO24 FBXO28 FBXO32 FBXO45 FBXO48 FBXW7
FEN1 FER FEZ2 FGD6 FGF1 FGF21 FHAD1 FHL3 FITM2 FKBP9 FKRP FLCN FLII FLNB FMN1 FNBP4 FOCAD FOSL1 FOSL2 FOXD3 FOXN3 FOXRED2 FPGS FPR1 FRMD3
FRMD6 FRS3 FSAF1 FUBP3 FUT1 FUZ G3BP1 G6PC3 GABARAP GABPB2 GADD45B GALK2 GALNT10 GAN GANAB GANC GAPDH GAS2L1 GATAD2A GBA1 GCN1 GDF15 GDF5 GDF9 GEMIN7
GET3 GFI1 GFM1 GFPT2 GGCX GIN1 GLCE GLI4 GLMP GLRX GNAI2 GNG12 GNPAT GOLGA4 GOSR1 GOT2 GPANK1 GPC6 GPR137C GPR17 GPX1 GRN GRPEL2 GSDMD GSK3B
GTF2B GTF3A GTF3C3 GTF3C4 GTPBP3 GTPBP4 GYS1 H1-4 H2AC12 H2BC18 H3-3A H4C1 HACD3 HAUS8 HBP1 HDAC2 HECTD2 HECW2 HEMK2 HERC3 HEXA HEXIM1 HEXIM2 HHAT HIF1A
HIPK1 HIPK3 HM13 HMGA2 HMGB1 HNMT HNRNPA1 HNRNPF HNRNPH1 HNRNPK HNRNPU HOMER2 HOOK2 HOXA4 HOXB3 HOXC4 HOXC6 HPCAL1 HPS1 HRCT1 HSF2 HSP90AA1 HSPA14 HSPB1 HYLS1
IARS2 IDH3B IER2 IFI16 IGF1R IGFBP6 IKBKB IKBKG IKZF5 IL4I1 IL6 IL6ST ILK IMMP1L IMPA2 ING1 INHBA INHBE INPP5A INPPL1 INTS14 INTS2 INTS3 INTS5 INTS6
INTS7 INTU INVS IPO4 IPO5 IRF2BPL IRF9 IST1 ITGB1 ITGB1BP1 ITGB2 ITK ITPRIP JKAMP JMJD4 JUNB KANK2 KANSL3 KATNAL1 KAZALD1 KBTBD3 KBTBD7 KCNN2 KCTD10 KCTD14
KDELR2 KDM1A KDM2B KDM3A KDSR KEAP1 KGD4 KHDC4 KHSRP KIAA1143 KICS2 KIF13A KIF15 KIF18B KIFC3 KLHDC1 KLHDC2 KLHL20 KLHL4 KLLN KLRG1 KLRK1 KMT2A KMT2E KNTC1
KPNA7 KRR1 KRT18 KRT7 KRT8 KRT80 KRTAP2-3 KRTAP2-4 KRTAP4-6 KRTCAP2 L3HYPDH LACTB2 LAMB1 LAMB3 LAMP1 LARP1 LARP4 LAS1L LBHD1 LBX2 LDLR LEF1 LEMD2 LEPROTL1 LETM2
LETMD1 LFNG LGALS8 LHFPL5 LIFR LIMCH1 LIMS2 LIN54 LINGO1 LINS1 LIPT1 LMAN1L LMAN2 LMBRD1 LMCD1 LMNA LMO4 LONP2 LOX LPIN1 LRBA LRIG3 LRP12 LRP2BP LRRC37A3
LRRC40 LRRC58 LRRC61 LRRC8A LRRC9 LSM14A LTA4H LTAP1 LTBP1 LTO1 LUC7L3 LY6K LYSMD1 LZTR1 M6PR MAD1L1 MAF1 MAGEF1 MAGOH MAMSTR MANSC1 MAP2K3 MAP3K7CL MAPK13 MAPK1IP1L
MAPK8IP3 MARK4 MAST4 MATN2 MATR3 MAZ MBNL1 MBP MC1R MCC MCCC1 MCCC2 MCFD2 MCL1 MCMBP MDC1 MED20 MED24 MED27 MED31 MED7 MEF2D MET METTL15 METTL25
METTL3 METTL5 MFAP3L MGA MGAT5B MGLL MICAL2 MICB MIDEAS MIEF2 MIER1 MIF MILR1 MIX23 MKLN1 MKRN2 MLLT10 MLXIP MMADHC MNAT1 MNT MOB3A MORF4L1 MPG MPHOSPH9
MPZL3 MRGBP MRPL34 MRPL36 MRPL42 MRPL44 MRPL52 MRPL55 MRPS10 MRPS16 MRPS23 MRPS25 MRPS31 MSANTD3 MSL2 MT2A MTCH2 MTCL1 MTERF2 MTF2 MTIF2 MTIF3 MTMR2 MTMR3 MTO1
MTRFR MUS81 MUTYH MVB12A MYH9 MYL11 MYO1B MYO5A MYO9B NAA16 NACA NADK2 NAGK NANOS1 NANOS3 NANS NAPEPLD NAPG NARF NAV3 NBPF1 NBPF14 NBPF15 NBPF19 NCBP3
NCOA3 NCOA5 NCOR2 NDST1 NDUFA7 NDUFAF3 NDUFAF5 NDUFC2 NDUFC2-KCTD14 NDUFS2 NDUFS3 NDUFS4 NDUFV1 NDUFV2 NECAP1 NEK6 NEK8 NES NFE2L2 NFKB2 NFKBIA NFKBIL1 NFKBIZ NFX1 NFYA
NIBAN2 NKAP NKIRAS2 NNMT NOC3L NOP53 NOP56 NOSIP NOTCH2NLA NPAS1 NPM1 NPRL3 NPTN NR1D1 NR1H2 NR3C1 NREP NRP1 NSD3 NSFL1C NSL1 NSMAF NT5C NT5DC3 NTHL1
NTPCR NUBPL NUCKS1 NUDC NUDT5 NUP153 NUP160 NUP42 NUP58 NUP62 NWD1 NXN OARD1 OCEL1 ODAD1 OGA OGFOD2 OGFRL1 OGT OPA1 OPLAH OSBPL10 OSBPL5 OSBPL8 OSMR
OTUD1 OTULIN OXA1L OXSR1 P3H2 PAAT PACSIN2 PAK4 PANX1 PARK7 PARL PARP16 PARP2 PARP3 PARP9 PBK PBX1 PCBP1 PCCB PCGF1 PCGF2 PCID2 PCIF1 PCNX4 PDCD1LG2
PDCL PDE12 PDE4D PDE7A PDF PDK2 PDLIM4 PDRG1 PDZD8 PEX12 PFDN5 PFN1 PFN2 PGAM1 PGCKA1 PGK1 PHF11 PHF12 PHF23 PHF3 PHLDA2 PHPT1 PIAS1 PICALM PIGG
PIGL PIGO PIGT PIGU PIM1 PITPNM1 PITPNM3 PITX1 PKM PKN2 PKP3 PLA2G6 PLAT PLAU PLCB2 PLEC PLEKHA7 PLEKHG4 PLEKHJ1 PLEKHM1 PLEKHM3 PLK4 PLOD2 PLXNA2 PLXNB2
PMEPA1 PMP22 PNISR POFUT3 POGLUT3 POGZ POLDIP2 POLE2 POLE4 POLR1H POLR2A POLR2B POLR2J3 POM121 PON2 POU2F1 PPAN PPARD PPCDC PPFIA3 PPIF PPIP5K2 PPM1A PPP1CC PPP1R11
PPP1R12A PPP1R9A PPP4R3B PRCP PRDM8 PRDX6 PRICKLE4 PRKACB PRKCE PRKCH PROKR1 PROX1 PRR11 PRR12 PRR14 PRRG2 PSD3 PSMB1 PSMB4 PSMC1 PSMD1 PSMD3 PSMF1 PSRC1 PSTK
PTEN PTMA PTP4A2 PTPA PTPMT1 PTPN2 PTPRH PTPRK PTPRS PTX3 PXK PYGB QNG1 QRICH1 QSER1 RAB31 RAB4A RAB5A RAB5IF RAB6A RAB7A RAB8A RACK1 RAD1 RAD23A
RAD51C RAD52 RAD9B RAF1 RALGPS1 RAMAC RANBP2 RARA RASGRF2 RASSF4 RBBP5 RBM15B RBM28 RBM39 RCAN1 RCOR3 REEP3 REXO4 RFESD RFX1 RGS10 RGS20 RGS3 RHBDD1 RHBDF1
RHBDF2 RHOBTB3 RHOJ RHOQ RIN2 RIOK2 RMI1 RNASEH2A RND2 RND3 RNF185 RNF38 RNFT2 ROCK2 RPF1 RPL10A RPL13A RPL14 RPL18 RPL23 RPL29 RPL31 RPL32 RPL37 RPL38
RPL41 RPL5 RPL6 RPL8 RPS11 RPS13 RPS19 RPS24 RPS25 RPS26 RPS27 RPS28 RPS6 RPS6KB2 RPS7 RPS8 RRAS RRM2 RRP8 RRP9 RRS1 RSAD1 RSBN1 RSPH3 RSRC2
RTN4 RWDD2B RXFP1 RXFP4 S100A14 S100A16 S100A2 S100A3 S100A5 S1PR1 S1PR5 SAE1 SAFB SAFB2 SAMD14 SAMD4A SAR1B SART1 SATB1 SBNO2 SCAF8 SCN5A SCNM1 SCRIB SCUBE2
SDCCAG8 SDHA SEC13 SEC14L1 SEC22B SEC23A SEC31A SEH1L SELENOK SEMA3A SEMA3B SEMA6D SEPHS1 SEPTIN9 SERBP1 SERGEF SERP1 SERPINB1 SERPINB6 SET SETDB1 SF3A2 SF3B5 SGK3 SGMS2
SH2B1 SH2D6 SH3BGRL3 SH3BP4 SH3RF2 SH3RF3 SH3TC2 SHARPIN SHC1 SHKBP1 SHLD3 SHOC2 SIL1 SIN3B SKIDA1 SLC12A8 SLC16A5 SLC17A5 SLC1A5 SLC24A1 SLC25A32 SLC25A35 SLC25A45 SLC35B1 SLC37A2
SLC38A1 SLC38A10 SLC39A3 SLC39A9 SLC3A2 SLC44A1 SLC47A1 SLC4A1AP SLC4A2 SLC67A1 SLC6A6 SLC71A2 SLC75A1 SLC7A5 SLC7A7 SLCO4A1 SLFN12 SLMAP SLX9 SMAD2 SMAD3 SMAD7 SMARCA4 SMARCE1 SMDT1
SMG5 SMG8 SMNDC1 SMYD2 SNAP23 SNAP47 SNAPC2 SNORC SNRK SNRNP27 SNRPB2 SNRPC SNX30 SNX8 SOAT1 SOCS2 SOHLH2 SORBS2 SORBS3 SP140 SP2 SPAG7 SPATA12 SPATA20 SPATS2
SPC25 SPG11 SPHK2 SPIDR SPNS1 SPOP SPOPL SPRED2 SPRING SPRY2 SPRYD7 SPTBN1 SQSTM1 SRC SRD5A3 SREBF1 SRGAP1 SRGAP3 SRI SRRM2 SRSF10 SRSF11 SRSF3 SSBP1 SSBP2
SSBP3 SSH2 SSNA1 SSR2 ST3GAL1 ST3GAL5 STAC STAT3 STC2 STK10 STMND1 STOML1 STOX1 STRN4 STT3B STX10 STX16 STX16-NPEPL1 STX18 STX1A STX3 STXBP1 SUDS3 SUMF2 SUN1
SUN3 SUPT5H SUPT7L SUSD1 SWSAP1 SYCE2 SYF2 SYNJ2 SYNM SYT8 SYTL2 TACO1 TAF1 TAF10 TAF1B TAF1C TAF2 TAF4 TAF8 TAGLN2 TAP2 TARBP2 TARS1 TARS3 TASOR
TASOR2 TATDN2 TATDN3 TBC1D13 TBC1D2 TBCC TBL1X TBP TBPL1 TBX3 TCAIM TCEA2 TCEANC2 TCERG1 TCF12 TCP11 TDRKH TEAD1 TEFM TENT4A TEX14 TFAM TFF1 TGFBI TGM2
THADA THAP5 THAP9 THEM4 THTPA THUMPD3 TIA1 TIMELESS TIMM23 TIMMDC1 TJAP1 TK2 TKT TLCD1 TLK2 TM4SF19 TM9SF2 TM9SF4 TMBIM1 TMBIM4 TMC4 TMCC3 TMED1 TMED2 TMED5
TMEM101 TMEM105 TMEM127 TMEM144 TMEM150C TMEM156 TMEM18 TMEM185B TMEM208 TMEM222 TMEM245 TMEM248 TMEM263 TMEM39A TMEM39B TMEM59 TMEM79 TMEM87A TMEM94 TMF1 TMSB10 TNFAIP3 TNFRSF10D TNFSF9 TNIP1
TNPO1 TNPO2 TNRC6A TNS3 TNS4 TNXB TOE1 TOLLIP TOMM6 TOMM7 TOP1MT TOP6BL TOR1A TOR1AIP1 TOR2A TOR4A TPD52L2 TPP1 TPRG1 TRA2A TRA2B TRAC TRAF3IP2 TRAJ61 TRAJ7
TRAPPC12 TRAPPC13 TRAPPC4 TRBJ2-1 TRBJ2-2 TRBJ2-2P TRBV30 TRIB1 TRIB3 TRIM23 TRIM26 TRIM36 TRIM46 TRIM47 TRIM52 TRIOBP TRIP10 TRIP11 TRIR TRMT10C TRMT61B TRPC4AP TRPV2 TSGA10 TSLIG3B
TSPAN1 TSPAN4 TSSK3 TSTD3P TTC1 TTC19 TTC28 TTF1 TTF2 TUBA1B TUBB2A TUBB3 TVP23B TXK TXNDC15 TXNDC9 TXNIP TXNRD1 TXNRD2 U2AF2 UBA52 UBAP2 UBAP2L UBASH3B UBC
UBE2B UBE2E3 UBE3C UBR4 UCHL3 UCN2 UGT2B7 UNK UPF1 UPK3BL1 UQCC4 UQCC6 UQCRC1 UQCRQ USE1 USF1 USP22 USP39 USP42 USP45 USP47 USP54 USPL1 UTP11 UTP25
VAMP2 VAMP8 VEZF1 VEZT VMA12 VMP1 VPS25 VPS29 VPS33A VPS37B VRK3 VRTN WARS2 WDR1 WDR11 WDR20 WDR31 WDR53 WDR70 WDR74 WFDC3 WNT2B WSB1 WSB2 WWTR1
XDH XIRP2 XKR9 YAP1 YES1 YJU2B YKT6 YWHAE YWHAZ YY1AP1 ZBED6 ZBED8 ZBTB17 ZBTB35 ZBTB38 ZBTB4 ZBTB9 ZC2HC1C ZC3H11A ZC3H12A ZC3H4 ZC3H6 ZC3H7A ZC3HAV1 ZCCHC4
ZCCHC7 ZCCHC9 ZEB1 ZFAND6 ZFHX2 ZFP36 ZFP36L1 ZFP69B ZGPAT ZKSCAN4 ZKSCAN8 ZMYM1 ZMYM3 ZMYND11 ZMYND8 ZNF143 ZNF169 ZNF175 ZNF18 ZNF181 ZNF197 ZNF2 ZNF200 ZNF207 ZNF212
ZNF217 ZNF226 ZNF23 ZNF232 ZNF236 ZNF280D ZNF284 ZNF286A ZNF3 ZNF335 ZNF33B ZNF398 ZNF425 ZNF426 ZNF473 ZNF48 ZNF512 ZNF513 ZNF514 ZNF517 ZNF562 ZNF579 ZNF580 ZNF581 ZNF593
ZNF594 ZNF606 ZNF611 ZNF689 ZNF7 ZNF721 ZNF76 ZNF770 ZNF805 ZNF821 ZNF846 ZNRF3 ZPR1 ZSCAN9 ZSWIM4 ZSWIM7
